Disease: Trigonocephaly 1
Species: Rattus norvegicus
Database: Rat Genome Database disease ontology annotations
Identifier: DOID:9008388
Synonyms: TRIGNO1
Parent terms: is a Nonsyndromic Trigonocephaly
Evidence codes: ISO sequence orthology

Genes annotated directly (1):
- Fgfr1 (Fibroblast growth factor receptor 1): ISO from OMIM; ISO from ClinVar PMID:10861678
